Organism: Mus musculus
Source: miEAA, miRWalk GO mature

microRNAs (20):
- mmu-let-7b-5p
- mmu-miR-124-3p
- mmu-miR-136-5p
- mmu-miR-140-5p
- mmu-miR-150-5p
- mmu-miR-16-5p
- mmu-miR-17-5p
- mmu-miR-20b-5p
- mmu-miR-23b-3p
- mmu-miR-24-3p
- mmu-miR-27b-3p
- mmu-miR-324-3p
- mmu-miR-340-5p
- mmu-miR-34b-5p
- mmu-miR-362-5p
- mmu-miR-425-5p
- mmu-miR-541-5p
- mmu-miR-7b-5p
- mmu-miR-9-5p
- mmu-miR-93-5p

microRNA set: GO0051894 positive regulation of focal adhesion assembly
